# regulation of myelination

Organism: Macaca mulatta
Source: Gene Ontology annotations
Aspect: biological process
Evidence codes: IEA electronic annotation

Any process that modulates the frequency, rate or extent of the formation of a myelin sheath around nerve axons.

Genes annotated directly: involved in, IEA (8):
- KIF14 (kinesin family member 14)
- LGI4 (leucine rich repeat LGI family member 4)
- NCMAP (non-compact myelin associated protein)
- NKX6-2 (NK6 homeobox 2)
- PTN (pleiotrophin)
- SIRT2 (sirtuin 2)
- TENM4 (teneurin transmembrane protein 4)
- ZPR1 (ZPR1 zinc finger)

Further genes annotated to more specific terms (10):
- TNFRSF21 (TNF receptor superfamily member 21)
- TNFRSF1B (TNF receptor superfamily member 1B)
- IGF1 (insulin like growth factor 1)
- TMEM98 (transmembrane protein 98)
- EGR2 (early growth response 2)
- ITGAD (integrin subunit alpha D)
- RNF10 (ring finger protein 10)
- TPPP (tubulin polymerization promoting protein)
- CST7 (cystatin F)
- CDK18 (cyclin dependent kinase 18)

Identifier: GO:0031641
Parent terms: is a regulation of cellular process; is a regulation of nervous system development
Regulates: regulates myelination
Child terms with annotated genes: negative regulation of myelination (2); positive regulation of myelination (9)
